# molybdenum cofactor deficiency type C

Organism: Rattus norvegicus
Source: Alliance of Genome Resources disease annotations
Evidence codes: IEA electronic annotation

A molybdenum cofactor deficiency that has material basis in homozygous mutation in the GPHN gene on chromosome 14q23.

Associated genes (1):
- Gphn (gephyrin): implicated via orthology, IEA based on GPHN (Hsa)

Identifier: DOID:0111166
Synonyms: combined deficiency of sulfite oxidase, xanthine dehydrogenase and aldehyde oxidase type C; MOCODC; MOCOD type C; molybdenum cofactor deficiency complementation group C; sulfite oxidase deficiency due to molybdenum cofactor deficiency type C
Parent terms: is a molybdenum cofactor deficiency
